microRNA set: GO0050804 regulation of synaptic transmission
Species: Rattus norvegicus
Database: miEAA, miRWalk GO mature

microRNAs (3):
- rno-miR-1-3p
- rno-miR-132-3p
- rno-miR-499-5p
